calcium-dependent protein serine/threonine kinase activity
Mus musculus, Gene Ontology annotations

Calcium-dependent catalysis of the reactions: ATP + a protein serine = ADP + protein serine phosphate; and ATP + a protein threonine = ADP + protein threonine phosphate.

Identifier: GO:0009931
Parent terms: is a protein serine/threonine kinase activity
Child terms with annotated genes: calcium,diacylglycerol-dependent serine/threonine kinase activity (6)
Aspect: molecular function
Evidence codes: IBA biological aspect of ancestor

Genes annotated directly: enables, IBA (6):
Mapkapk5 Mknk2 Mapkapk2 Mknk1 Mapkapk3 Camk4

Further genes annotated to more specific terms (6):
Prkca Prkcb Prkcd Prkce Prkcg Prkcz
